Organism: Xenopus tropicalis
Source: Gene Ontology annotations
Aspect: cellular component
Evidence codes: IBA biological aspect of ancestor; IEA electronic annotation

Genes annotated directly (2):
- tada2a (transcriptional adaptor 2A): part of, IBA
- tada2b (transcriptional adaptor 2B): part of, IEA; IBA

Genes annotated directly: part of, IEA (4):
- tada1 (transcriptional adaptor 1)
- atxn7l3 (ataxin 7-like 3)
- yeats2 (YEATS domain containing 2)
- eny2 (enhancer of yellow 2 homolog)

Further genes annotated to more specific terms (16):
supt7l, taf6l, taf12, kat2a, taf9b, taf6, trrap, supt3h, kat2b, supt20h, kat14, dr1, taf10, zzz3, sgf29, taf5l

GO term: SAGA-type complex
A histone acetyltransferase complex that acetylates nucleosomal histones H2B, H3, or H4 and is required for the expression of a subset of Pol II-transcribed genes. This complex includes the acetyltransferases GCN5/KAT2A or PCAF/KAT2B, several proteins of the ADA, SGF and SPT families, and several TBP-associate proteins (TAFs).
Identifier: GO:0070461
Synonyms: SAGA family complex
Parent terms: is a histone acetyltransferase complex
Child terms with annotated genes: SAGA complex (14); transcription factor TFTC complex (1); SLIK (SAGA-like) complex (2); ATAC complex (8)
